Organism: Mus musculus
Source: TFLink, small-scale evidence

Targets (1):
- Pou5f1 (POU domain, class 5, transcription factor 1): inferred by curator [TRRUST]; PMID 10692469, 29087512

Transcription factor: Elp2 (elongator acetyltransferase complex subunit 2)
